Organism: Homo sapiens
Source: miEAA, miRTarBase mature

microRNAs (47):
hsa-miR-6779-5p, hsa-miR-6807-5p, hsa-miR-17-5p, hsa-miR-3689d, hsa-miR-2114-3p, hsa-miR-188-5p, hsa-miR-4780, hsa-miR-4728-5p, hsa-miR-1228-3p, hsa-miR-623, hsa-miR-106b-5p, hsa-miR-6851-5p, hsa-miR-3689b-3p, hsa-miR-149-3p, hsa-miR-558, hsa-miR-3689a-3p, hsa-miR-3192-5p, hsa-miR-6780b-3p, hsa-miR-6086, hsa-miR-4487, hsa-miR-20b-5p, hsa-miR-29a-5p, hsa-miR-3689c, hsa-miR-519d-3p, hsa-miR-6785-5p,
hsa-miR-6866-3p, hsa-miR-659-3p, hsa-miR-30b-5p, hsa-miR-6823-3p, hsa-miR-377-5p, hsa-miR-20a-5p, hsa-miR-30b-3p, hsa-miR-3160-3p, hsa-miR-6883-5p, hsa-miR-92a-1-5p, hsa-miR-93-5p, hsa-miR-6516-5p, hsa-miR-455-3p, hsa-miR-6499-3p, hsa-miR-7106-5p, hsa-miR-6799-5p, hsa-miR-6880-5p, hsa-miR-7847-3p, hsa-miR-4661-3p, hsa-miR-1273h-5p, hsa-miR-6780a-5p, hsa-miR-6134

microRNA set: PPP1R12B
